# E2F6 (E2F transcription factor 6)

Organism: Homo sapiens
Source: ChEA3 tissue library, heart
Content: genes co-expressed with the factor in samples of this tissue

Co-expressed genes (300):
AKAP8, VBP1, DNAJA2, IMP4, MLH1, GNPAT, BCCIP, AIMP1, TPRKB, RWDD3, SUPV3L1, MRPL47, GLRX3, RBM17, COX18, COPS2, TRAPPC13, NSL1, UBE2K, MTCH2, CHRAC1, RTF2, MAT2B, RBM34, HDDC2,
TRMT61B, RPUSD4, MTIF2, TFB2M, MBD4, RAB2A, TRIT1, SCO1, PSMD6, RPF1, UBE2F, ATXN10, ARPC5L, MRPL39, STOML2, UFSP2, SCOC, NUBP1, USP16, CDKN2AIP, SIRAL1, PPP1R8, DDX24, TMEM53, UCHL5,
C5orf22, TRNAU1AP, PEX3, SLC4A1AP, DYRK4, PSMB7, SAMM50, MIOS, SETD3, MRPS10, HIKESHI, THYN1, HTRA2, PIGX, SLC25A3, HMCES, MTRR, ZNF576, BBS4, CDK5RAP1, SENP2, CTNNBL1, ELP3, AP3S2, NSMCE2,
SNAP29, SLC25A33, TSFM, COG2, KAT5, CIAO2A, PRPF4, NKAPD1, AIFM1, METAP1, MPHOSPH6, PNPLA4, NT5C3A, TFIP11, MRPL15, CHURC1, SLC7A6OS, PEX19, TSLIG2, PMPCB, VPS45, RAP1A, RNF130, INTS9, GTF3C6,
LENG1, CFAP36, POLR2C, MRPS15, UBA3, ACTR5, TACO1, PSMC6, CLNS1A, MARCHF5, TRIP4, COPS6, METTL23, PPP3CB, PPP2CA, C8orf33, FSAF1, PSME3IP1, TRMT6, MRPS11, SNIP1, TAF11, NOAZFP, PSMC1, AGK,
TRMT10C, VDAC2, RSL1D1, HELQ, ENPP5, PFDN1, NHEJ1, RNF141, UTP15, MFF, BOLA3, PPP2R3C, THUMPD2, PARN, ALKBH1, TMEM126B, MARK2, MAIP1, CCDC47, C1orf50, PITHD1, MRPL17, RMP64, DERL2, RAB5B,
LRRC23, NUP88, ZNF143, BECN1, LACTB2, EBAG9, NOP10, MRPS22, BLVRA, DAP3, EBNA1BP2, MTCP1, MRPL13, PTS, SUMO3, UQCR10, TBC1D7, C18ORF21, ERAL1, SGF29, DPM1, TIMM10B, MBIP, EIF1, SNX4,
PTCD3, ACOT9, SLC35D2, FAM114A2, CSDE1, NUB1, FAH, NOP9, RAB4A, THRAP3, DDX1, REPS1, MYNN, RABEP1, MRPS35, CMAS, PBDC1, CCDC167, ZMAT2, HCCS, SPAG7, HIBCH, TBP, COPS4, OSER1,
MRPL53, ACAD8, MAPDA, GGPS1, UBIAD1, MRFAP1L1, SAT2, PDHB, TIMM44, HSD17B12, TERF2, TMEM186, TYW1, ANP32E, PRDX3, IFT46, HAT1, DHRS12, ZBTB14, IMPACT, DNAJA3, RIOK2, PDCL3, PSME3, TRMT1L,
VAPA, HSF2, DRAM2, PPIL2, CABLES2, MKRN2, COA5, THOC5, KLHDC2, MEAF6, RMC1, POMGNT1, PCMT1, FTSJ3, GLMN, UXT, TSN, OARD1, SUPT7L, ACP1, ADIPOR2, BTRC, GPN3, PAK1IP1, TMEM69,
POLR1C, IFT27, RHEB, LAMTOR3, ZNF2, PYCR2, RAD51C, ZFYVE21, TIMM50, TFAM, SRRD, PSMA3, C1orf52, AMN1, KIAA0319L, MPP1, DYNC1I1, FAM229B, SDC2, SLC30A9, SPIN2B, EID1, PLRG1, FAHD2A, ZCWPW1,
METTL4, ZDHHC7, TAF9, MRPL51, TOE1, SUGP1, PIGC, RAD1, MRPL3, CNDP2, EMC8, BABAM2, GFM1, PPP1R21, SKP1, TUFM, LSM14B, GRSF1, MED21, GTF2F2, FBXO42, ACAD9, ZNF34, MTMR14, LIN52
